Organism: Homo sapiens
Source: Harmonizome dataset DisGeNET Gene-Disease Associations
Set type: disease
Association: gene-disease associations curated from genetic association studies
Measurement: genetic association by data aggregation from genome-wide association and other genetic association studies

Genes (295):
RUNX1T1, WNT5A, EPHB2, SLC8A1, LIN28B, FZD7, ABL1, PMS2, PAWR, CCN2, CTCF, PIAS4, HNF1B, PFN1, FSHB, CITED1, PRM1, BAALC, NAP1L4, SOD1, ERBB2, SRPK1, PTP4A3, NKX6-1, SMR3B,
SMAD2, NFE2L2, INSR, RASSF1, OGG1, TGFB1, IL6, TERF2, RB1, BRCA1, SERPINF1, NR5A1, BRINP1, PON1, HGF, IGF2, KMT2A, LIN28A, EMG1, NRAS, BASP1, AMH, PHB1, INS, PIK3CD,
MLH1, ARHGAP24, SIX3, MUC16, PTCH1, SET, LMO2, PTPRC, TRIM37, E2F3, SAT2, F2RL3, PHF2, GABPA, SALL2, MSX1, PAX2, RBP2, FLT3, IGF1R, BCL2A1, MIA, ERCC2, TBC1D9, PTH,
HLA-A, MAPK3, STAT3, GAPDH, TIMP4, PHLDA2, PHOX2B, MDK, PKHD1, FZD1, NGFR, NCKIPSD, CDC73, SNAI2, ACTN4, NCAM1, ABCB1, RBBP7, NPM1, CTNNB1, EGFR, CTNNA1, WT1, VEGFA, HACE1,
MBTPS1, EFS, HLA-DQA1, TIMP1, TP53, WTIP, BMP2, PNPLA2, PAX6, SERPINE1, GDNF, WWOX, PPP1R2C, USP18, PMEL, PPP2R1A, NDC80, MET, IGF1, FEN1, HRAS, PTGS2, TH, PRTN3, EZH2,
SMAD4, SRY, AREG, RASSF7, PAX8, BCL2, BLCAP, MYCN, RRM1, MRC1, ATN1, ESR1, FLII, PDGFA, AKT1, MTDH, PRDM2, SLC67A1, MKI67, CD38, DICER1, S1PR2, FZD5, NGF, PTEN,
BRCA2, MKNK1, DROSHA, BDNF, SEMA6A, PIK3CA, TOP2A, SOSTDC1, HMGA2, CDKN2A, TBXA2R, WFDC1, ALK, REST, MTHFR, CDKN1C, CDKN3, CD34, OSR1, AMER1, IL2, AATF, LUZP2, AKR1C3, FIBP,
DES, RPL10, EYA1, FBXW7, CRABP2, FXR1, SIX1, HSPA4, NOTCH1, ASXL1, RIN1, FASLG, NPHS1, BUB1B, OPN1SW, CORO1A, CTR9, KRAS, GPC3, BMP7, ZFPM2, REN, FLI1, BMPR1A, PCNA,
NEFL, TERF1, NR0B1, PODXL, SFRP1, GLI1, TERT, CD151, TRIM28, CDK4, VDR, AR, STK11, SIX2, BRAF, MTTP, ROR1, PRKCA, TES, INTS2, PIK3CG, TP73, SRSF1, STAT1, TGFA,
BCR, SALL4, PPBP, MIB1, KCNQ1, CCND1, RECK, S100A4, PLAG1, PIEZO1, NF2, QPRT, TRIP13, JAG1, IL4, SLC38A2, EGR2, PAX5, PIK3CB, ELP4, IRF8, RAP1A, CAT, BECN1, TSC2,
EGR1, FRS2, CIB2, HDAC5, MSH6, NES, PIK3R1, DGCR8, PHLDA1, LMO1, TSG101, HNRNPL, PTN, RET, SALL1, RUNX1, NPHS2, VHL, RARA, AFP, STIM1, PAX3, RNF40, POU6F2, NNAT,
PLCG2, NPHP1, DIS3L2, DKK1, CDH1, SYCP3, IGF2R, CD99, PTPA, APC, ALDH1A1, KDR, EWSR1, THBS1, SMARCB1, ATG4B, CTNNA3, HBB, VIM, FGF3

Gene list: Childhood Kidney Wilms Tumor
Link: https://www.disgenet.org/browser/0/1/0/C1333015
